Decreased sensitivity to hypoxemia
Homo sapiens, Human Phenotype Ontology gene annotations

Reduced tendency to respond to a reduced concentration of oxygen in the blood by increasing respiration.

Identifier: HP:0005947
Synonyms: Decreased sensitivity to hypoxaemia
Parent terms: is a Breathing dysregulation

Genes with this phenotype in their diseases (1):
- ELP1 (elongator acetyltransferase complex subunit 1): Riley-Day syndrome (OMIM:223900)
